Gene list: monocyte differentiation
Species: Homo sapiens
Database: Harmonizome dataset GO Biological Process Annotations 2025
Description: The process in which a relatively unspecialized myeloid precursor cell acquires the specialized features of a monocyte. (Gene Ontology, GO_0030224)
Link: http://amigo.geneontology.org/amigo/term/GO:0030224
Set type: biological process
Association: gene-biological process associations from curated gene annotations
Measurement: association by literature curation

Genes (12):
BMP4, CSF1R, IFI16, IL31RA, MT1G, MYH9, PDE1B, PDE2A, PIR, PPARG, THOC5, VEGFA
